Action Tremor
Homo sapiens, DisGeNET, all sources

UMLS: C0234376
Class: Sign or Symptom

Score 0.3 or more (9):
SCN8A, ACHE, ADORA2A, ADRB2, ATP7A, CHRM4, CYP2D6, HTR1A, TRH

Score 0.1 to 0.3 (80):
- FMR1 (fragile X messenger ribonucleoprotein 1)
- PPP2R2B (protein phosphatase 2 regulatory subunit Bbeta)
- ATXN2 (ataxin 2)
- GJC2 (gap junction protein gamma 2)
- ABCB7 (ATP binding cassette subfamily B member 7)
- AKT1 (AKT serine/threonine kinase 1)
- ARSA (arylsulfatase A)
- ATP2B3 (ATPase plasma membrane Ca2+ transporting 3)
- CACNA1A (calcium voltage-gated channel subunit alpha1 A)
- SCARB2 (scavenger receptor class B member 2)
- CSTB (cystatin B)
- ATN1 (atrophin 1)
- EPRS1 (glutamyl-prolyl-tRNA synthetase 1)
- ERCC2 (ERCC excision repair 2, TFIIH core complex helicase subunit)
- ERCC3 (ERCC excision repair 3, TFIIH core complex helicase subunit)
- FXN (frataxin)
- GJB1 (gap junction protein beta 1)
- GSS (glutathione synthetase)
- GTF2E2 (general transcription factor IIE subunit 2)
- ITPR1 (inositol 1,4,5-trisphosphate receptor type 1)
- KCNJ10 (potassium inwardly rectifying channel subfamily J member 10)
- MAOA (monoamine oxidase A)
- MRE11 (MRE11 double strand break repair nuclease)
- NONO (non-POU domain containing octamer binding)
- PIK3CA (phosphatidylinositol-4,5-bisphosphate 3-kinase catalytic subunit alpha)
- POLG (DNA polymerase gamma, catalytic subunit)
- PSAP (prosaposin)
- PTEN (phosphatase and tensin homolog)
- RARS1 (arginyl-tRNA synthetase 1)
- RFC1 (replication factor C subunit 1)
- SCP2 (sterol carrier protein 2)
- SLC9A1 (solute carrier family 9 member A1)
- SNCA (synuclein alpha)
- SPTBN2 (spectrin beta, non-erythrocytic 2)
- TBP (TATA-box binding protein)
- NKX2-1 (NK2 homeobox 1)
- TK2 (thymidine kinase 2)
- VLDLR (very low density lipoprotein receptor)
- RNF113A (ring finger protein 113A)
- PLA2G6 (phospholipase A2 group VI)
- CTDP1 (CTD phosphatase 1)
- ITM2B (integral membrane protein 2B)
- ATP6AP2 (ATPase H+ transporting accessory protein 2)
- NOP56 (NOP56 ribonucleoprotein)
- FARS2 (phenylalanyl-tRNA synthetase 2, mitochondrial)
- KIF1C (kinesin family member 1C)
- PNPLA6 (patatin like domain 6, lysophospholipase)
- AFG3L2 (AFG3 like matrix AAA peptidase subunit 2)
- POLR3A (RNA polymerase III subunit A)
- NFASC (neurofascin)
- CAMTA1 (calmodulin binding transcription activator 1)
- FBXO7 (F-box protein 7)
- ATXN10 (ataxin 10)
- TENM4 (teneurin transmembrane protein 4)
- ABHD12 (abhydrolase domain containing 12, lysophospholipase)
- SACS (sacsin molecular chaperone)
- UFC1 (ubiquitin-fold modifier conjugating enzyme 1)
- TMEM106B (transmembrane protein 106B)
- TMEM70 (transmembrane protein 70)
- ANO10 (anoctamin 10)
- CWF19L1 (CWF19 like cell cycle control factor 1)
- SLC30A10 (solute carrier family 30 member 10)
- POLR3B (RNA polymerase III subunit B)
- NGLY1 (N-glycanase 1)
- JPH3 (junctophilin 3)
- SCYL1 (SCY1 like pseudokinase 1)
- XPNPEP3 (X-prolyl aminopeptidase 3)
- HYCC1 (hyccin PI4KA lipid kinase complex subunit 1)
- PPP1R15B (protein phosphatase 1 regulatory subunit 15B)
- ATCAY (ATCAY kinesin light chain interacting caytaxin)
- DNAJC19 (DnaJ heat shock protein family (Hsp40) member C19)
- UROC1 (urocanate hydratase 1)
- MPLKIP (M-phase specific PLK1 interacting protein)
- PRICKLE1 (prickle planar cell polarity protein 1)
- VWA3B (von Willebrand factor A domain containing 3B)
- RNU12 (RNA, U12 small nuclear)
- TGM6 (transglutaminase 6)
- SLC6A17 (solute carrier family 6 member 17)
- GTF2H5 (general transcription factor IIH subunit 5)
- CCDC88C (coiled-coil and HOOK domain protein 88C)

Score below 0.1, mostly text-mined (6):
- LY6E (lymphocyte antigen 6 family member E)
- ATXN3 (ataxin 3)
- UBE3A (ubiquitin protein ligase E3A)
- VIM (vimentin)
- CUL4B (cullin 4B)
- FIG4 (FIG4 phosphoinositide 5-phosphatase)
